abnormal dermal layer morphology
Mus musculus (genes given as human orthologs), Harmonizome dataset MPO Gene-Phenotype Associations

any structural anomaly or atypical condition of the dermal layer of the skin (Mammalian Phenotype Ontology, MP_0001243)

Link: http://www.informatics.jax.org/searches/Phat.cgi?id=MP:0001243
Set type: phenotype
Association: gene-phenotype associations from phenotyping studies of knockout mice
Measurement: association by various assays depending on phenotype

Genes (84):
ACP2, ADAM17, APC, ASL, BGN, BRAF, BRD4, BUB1B, CBS, CD19, CDC42, CDSN, COL1A1, COL1A2, COL5A1, COL5A2, COL7A1, CST6, CTNNB1, CTSE, CTSV, CYP7A1, DCN, DPT, DSG4,
EDA, EDAR, EDARADD, EGR1, EMILIN1, FBN1, FGFR2, FIGN, FLT4, HPGDS, HR, IL1RN, IL22, ITGB2, JAK1, KRT4, LMNA, LUM, LYST, MIA3, MPZL3, PLEC, PNN, PORCN, PPP1R13L,
PTCH1, PTCH2, PTGDR, PTGDS, PTGES3, RABGEF1, RAF1, RAG1, RASSF9, RELB, RGN, RIPK1, RUNX2, RXRA, RYR1, SCD, SCG5, SHARPIN, SHH, SLC39A13, SOAT1, SOCS2, TBK1, TGFA, THBS1,
TNFAIP3, TP53, TRAF6, TTC7A, TWIST2, UROS, VDR, ZAP70, ZDHHC13
